microRNA: gga-miR-146a-3p
Species: Gallus gallus
Database: miRDB v6.0
Method: targets predicted by MirTarget, scored from 50 to 100; a score above 80 is most likely real

Predicted targets, score 80 to 90 (24):
- HDAC7 (histone deacetylase 7)
- MAEA (macrophage erythroblast attacher, E3 ubiquitin ligase)
- ASXL1 (additional sex combs like 1, transcriptional regulator)
- EYA3 (EYA transcriptional coactivator and phosphatase 3)
- USP31 (ubiquitin specific peptidase 31)
- HNRNPA2B1 (heterogeneous nuclear ribonucleoprotein A2/B1)
- OXCT1 (3-oxoacid CoA-transferase 1)
- BBX (BBX, HMG-box containing)
- TMEM184B (transmembrane protein 184B)
- SNF8 (SNF8, ESCRT-II complex subunit)
- IGSF9B (immunoglobulin superfamily member 9B)
- MORC4 (MORC family CW-type zinc finger 4)
- MCEE (methylmalonyl-CoA epimerase)
- CAPN15 (calpain 15)
- H3-3A (H3.3 variant histone A)
- CLCN6 (chloride voltage-gated channel 6)
- LRATD1 (LRAT domain containing 1)
- ERN1 (endoplasmic reticulum to nucleus signaling 1)
- ZNF207 (zinc finger protein 207)
- SELENOI (selenoprotein I)
- HINFP (histone H4 transcription factor)
- PSMA3 (proteasome subunit alpha 3)
- PICK1 (protein interacting with PRKCA 1)
- FADD (Fas associated via death domain)

Predicted targets, score 90 to 100 (5):
FAM155B, GPR160, NUP153, IL17C, NR4A1

Transcript models since retired from RefSeq, score 80 or more (13):
XM_015291480, XM_015291474, XM_015288082, XM_015297522, XM_015291665, XM_015300237, XM_015297521, XM_004938282, XM_015300236, XM_015297523, XM_015275443, XM_015297371, XM_003642123
